TG(18:3(6Z,9Z,12Z)/20:4(5Z,8Z,11Z,14Z)/22:6(4Z,7Z,10Z,13Z,16Z,19Z))
Homo sapiens, Harmonizome dataset HMDB Metabolites of Enzymes

Link: http://www.hmdb.ca/metabolites/HMDB53123
Set type: metabolite
Association: protein-metabolite associations by manual literature curation
Measurement: association by literature curation

Genes (34):
MGLL, CETP, MOGAT1, PLB1, LIPG, CEL, APOC3, CES1, MTTP, APOE, CPT1B, APOB, DGAT1, APOA1, DGAT2, SLC27A1, LIPC, MOGAT2, PNPLA3, LIPF, LPL, LIPA, CPT1A, APOA5, APOA4,
P4HB, PNLIP, MOGAT3, PNPLA4, PNLIPRP2, PNLIPRP1, CPT2, CD36, LIPE
